Organism: Homo sapiens
Source: Harmonizome dataset HMDB Metabolites of Enzymes
Set type: metabolite
Association: protein-metabolite associations by manual literature curation
Measurement: association by literature curation

Genes (14):
- CYP2C19 (cytochrome P450 family 2 subfamily C member 19)
- GABRA4 (gamma-aminobutyric acid type A receptor subunit alpha4)
- CYP3A4 (cytochrome P450 family 3 subfamily A member 4)
- GABRA3 (gamma-aminobutyric acid type A receptor subunit alpha3)
- GABRA5 (gamma-aminobutyric acid type A receptor subunit alpha5)
- CYP2C9 (cytochrome P450 family 2 subfamily C member 9)
- GABRA1 (gamma-aminobutyric acid type A receptor subunit alpha1)
- CYP2C8 (cytochrome P450 family 2 subfamily C member 8)
- GABRA2 (gamma-aminobutyric acid type A receptor subunit alpha2)
- GRIA2 (glutamate ionotropic receptor AMPA type subunit 2)
- GRIK2 (glutamate ionotropic receptor kainate type subunit 2)
- GABRA6 (gamma-aminobutyric acid type A receptor subunit alpha6)
- CYP1A2 (cytochrome P450 family 1 subfamily A member 2)
- CYP2B6 (cytochrome P450 family 2 subfamily B member 6)

Set: Primidone
A pyrimidone that is dihydropyrimidine-4,6(1H,5H)-dione substituted by an ethyl and a phenyl group at position 5. It is used as an anticonvulsant for treatment of various types of seizures. (Chemical Entities of Biological Interest Ontology, CHEBI_8412)
Link: http://www.hmdb.ca/metabolites/HMDB14932
